# negative regulation of double-strand break repair via homologous recombination

Organism: Rattus norvegicus
Source: Gene Ontology annotations
Aspect: biological process
Evidence codes: IBA biological aspect of ancestor; IEA electronic annotation; ISO sequence orthology; ISS sequence or structural similarity

Any process that stops, prevents, or reduces the frequency, rate or extent of double-strand break repair via homologous recombination.

Genes annotated directly (6):
- Cgas (cyclic GMP-AMP synthase): involved in, IBA; IEA; ISO
- Klhl15 (kelch-like family member 15): involved in, ISS; IBA; IEA; ISO
- C1qbp (complement C1q binding protein): involved in, ISS; IEA; ISO
- Fancb (FA complementation group B): acts upstream of or within, ISO
- Recql5 (RecQ like helicase 5): acts upstream of or within, ISO
- Parpbp (PARP1 binding protein): involved in, IEA; ISS; IBA; ISO

Genes annotated directly: involved in, IEA; ISO (8):
Abl1, Fbh1, Tp53bp1, Smchd1, Ubqln4, Polq, Helb, Rif1

Genes annotated directly: involved in, ISS; ISO (5):
- Plk1 (polo-like kinase 1)
- Firrm (FIGNL1 interacting regulator of recombination and mitosis)
- Csnk2a1 (casein kinase 2 alpha 1)
- Radx (RPA1 related single stranded DNA binding protein, X-linked)
- Fignl1 (fidgetin-like 1)

Genes annotated directly: involved in, ISO (7):
Senp3, Kat5, Shld1, Shld2, Mad2l2, Shld3, Kmt5a

Identifier: GO:2000042
Synonyms: negative regulation of HDR; negative regulation of homologous recombinational repair; negative regulation of homology-directed repair; negative regulation of HRR; negative regulation of Rad51-dependent recombinational repair; negative regulation of Rhp51-dependent recombinational repair
Parent terms: is a regulation of double-strand break repair via homologous recombination; is a negative regulation of DNA recombination; is a negative regulation of double-strand break repair
Regulates: negatively regulates double-strand break repair via homologous recombination
